GO term: protein histidyl modification to diphthamide
Species: Dictyostelium discoideum
Database: Gene Ontology annotations
Description: The modification of peptidyl-histidine to 2'-(3-carboxamido-3-(trimethylammonio)propyl)-L-histidine, known as diphthamide, found in translation elongation factor EF-2. The process occurs in eukaryotes and archaea but not eubacteria.
Identifier: GO:0017183
Synonyms: peptidyl-diphthamide anabolism from peptidyl-histidine; peptidyl-diphthamide biosynthetic process from peptidyl-histidine; peptidyl-diphthamide formation from peptidyl-histidine; peptidyl-diphthamide synthesis from peptidyl-histidine
Parent terms: is a protein modification process
Aspect: biological process
Evidence codes: IBA biological aspect of ancestor; IEA electronic annotation; ISS sequence or structural similarity

Genes annotated directly (6):
- dph1 (diphthamide biosynthesis protein 1): acts upstream of or within, ISS | involved in, IEA; ISS; IBA
- dph2 (diphthamide biosynthesis protein 2): acts upstream of or within, ISS | involved in, IEA; ISS; IBA
- dph3 (diphthamide biosynthesis protein 3): acts upstream of or within, ISS | involved in, IEA; IBA
- dph4 (DNAJ heat shock N-terminal domain-containing protein): acts upstream of or within, ISS | involved in, IBA
- dph5 (diphthamide biosynthesis protein 5): involved in, IEA; ISS
- wdr85 (WD40 repeat-containing protein): involved in, IBA; IEA

Genes annotated directly: involved in, IBA (6):
DDB_G0269050, DDB_G0273145, DDB_G0273449, DDB_G0273577, DDB_G0273599, DDB_G0278373
